Transcription factor: ZNF438 (zinc finger protein 438)
Species: Homo sapiens
Database: ChEA3 tissue library, ovary
Content: genes co-expressed with the factor in samples of this tissue

Co-expressed genes (300):
KRT18P31, TRNT1, ZNF683, RP11-390M11.1, PRR23C, FTH1P20, RP11-274J7.3, HAVCR2, FANCE, MYCT1, GAPDHP46, RPL13P4, CTD-3035D6.1, DPH3P2, RPS27AP2, EEF1A1P22, RP4-575N6.2, NANOGNBP3, RPS8P3, GAB3, RPS20P24, AC004893.10, DOCK11P1, ZNF807P, GLRA3,
DHX9P1, OR52X1P, SEC14L5, SERINC4, NIM1K, CTD-2014B16.2, NOL12, RP5-827C21.1, TMEM213, CHEK1, RP11-293A21.2, NPIPA8, GS1-44D20.1, NPIPA5, DDX31, EEF1A1P15, PAIP1P1, AC008746.5, RNF8, RP11-506B6.7, RP11-388M20.7, SDF2, CTD-2540L5.9, HSP90AB3P, SLC35G4,
NPM1P26, FEM1AP4, PABPC1L2B, RP11-211N8.3, ADAM21P1, RP11-416N13.1, DOK2, ATXN1, AL023806.1, CD300A, SNX18P3, ZNF326, LILRA2, RPL23AP36, ZNF415P1, SETP4, TLR5, PDE4DIPP4, PDHX, KCNQ5, RP11-578F21.3, KAT2A, FTH1P23, FKBP14, MIOX,
METTL5, TTC29, TMEM256-PLSCR3, RP11-176H8.1, HSH2D, ZNF577, ANKRD13C, MTND2P12, POU6F1, AC003002.6, RABL2A, RPL7P41, SPDYE9, TUBGCP5, MTCO3P22, RSKR, FBXO15, PECR, SHC3, CTD-2521M24.4, RNF122, TPST1, ZNF286A, MPP1, CYP7B1,
ACBD4, RALGAPA2, BIN3, SH2D1B, GAPDHP40, CFAP46, P2RX3, RP4-730K3.3, GIN1, HNRNPA1P14, PGAM4, MTCO1P25, ZBTB39, FOXI3, GS1-124K5.12, RALGAPA1P1, LILRB5, PRXL2C, KIF19, RP11-849H4.2, SIGLEC15, SETD4, STEEP1, FDPSP7, RP11-510I21.1,
RP11-390P2.2, TERB1, MKRN5P, EEF2KMT, HMGB3P8, LRTOMT, TM4SF20, EIF4A1P8, LINC00674, LAGE3P1, LRRC2, PTDSS1, HSP90AA2P, XRRA1, SUCLG2P2, RP11-234A1.1, MAST1, RFT1, MRPL45, GTF3C2, ZNF667, DEAF1, CALML4, CNOT2, NBPF3,
GAPDHP75, GJD4, TMEM253, RPS6P25, MYOZ3, SWAP70, EEF1A1P27, GFRA2, NAT8B, DSTNP4, RP11-1264N5.1, RP11-261C10.8, RP11-989E6.13, RP11-277I20.3, CTD-2057J6.2, AC112198.1, RP11-96L14.7, CNOT7P2, RP11-206P5.1, OR10AB1P, RPL23AP93, ENO1P2, RAC1P6, SUGT1P2, ENO1P3,
C6orf118, IGBP1P3, CLCC1, ALOX12P1, RP11-635O16.1, MTMR14, RHOT1P1, ZBTB35, EEPD1, AC009274.6, MRPL48P1, CLIC4P1, AF011889.5, AC005255.6, CUZD1, NOC2LP2, IGBP1P5, RPS11P6, UTY, ACE3P, MAP3K6, DEFA10P, TNPO1P3, KHDRBS3, JOSD1,
RP11-483G21.3, DUOX1, RP5-828K20.1, DENND2D, RBM22P1, KRT18P57, OR7E101P, SUZ12P1, SPDYE11, TTC23, RP11-492I2.1, RPL23AP32, RIN3, HMGB1P27, BBOF1, FFAR2, CLEC7A, MFAP1, BCO2, FOXR2, FSAF1, OR51G2, CEP57L1, RP11-214J9.1, JKAMP,
KRT8P12, NFKBIZ, EEF1A1P3, CT45A11P, CRYGN, TBC1D3JP, CIRBP, ZNF549, NPAP1P2, MPPE1, TMPRSS11BNL, TBC1D32, TMEM186, RPL5P4, AMN1, CD300LF, CCDC116, RP11-611L7.2, RP11-357K9.2, TRIM13, CFL1P2, KIAA1755, SLC6A3, HOGA1, SLC25A45,
RP11-497H16.5, CBX7, NFE2, AC074141.1, RPL23AP34, COL6A4P2, RP11-578O24.2, ZNF347, DEMA1, RCC2P7, MTND6P3, MTND5P11, VN1R1, MSNP1, IFT22, FSCB, SNRPD1, CTB-167G5.6, KRT2, EEF1A1P29, ATP6V1G2, HNRNPA1P68, NDUFA5P11, KLHL2, ZNF835,
RP11-757F18.3, DUX4L51, NYX, PRAMEF2, CD163, RP11-83J16.1, KIF4B, PODNL1, ABCB10P1, RNF39, AGER, CWH43, AGO2, NDUFB4P11, RP11-227D13.2, SLC52A3, MUC6, JPH2, NCR3, SPATA3, RPS20P33, TREM1, GGCX, EXOC3, KYAT3
